KRCC1 (Homo sapiens): relations recorded in curated interaction databases

KRCC1 interacts with ARL6IP4 (BioGRID) [PMID 32296183]; ELAVL1 (BioGRID) [PMID 19322201]; GTF2IRD1 (BioGRID) [PMID 33961781]; HNRNPL (BioGRID) [PMID 28611215]; NKAPD1 (IntAct/BioGRID) [PMID 32296183]; PPP1CC (IntAct/BioGRID) [PMID 21382349]; SPANXN2 (IntAct/BioGRID) [PMID 32296183]; SPRED1 (IntAct) [PMID 32814053]; ZRANB1 (BioGRID) [PMID 35944360].